PD228525
Homo sapiens, Probes & Drugs

Targets (4):
- ALDH1A1 (aldehyde dehydrogenase 1 family member A1): biochemical pActivity 5.45
- HPGD (15-hydroxyprostaglandin dehydrogenase): biochemical pActivity 4.45
- LMNA (lamin A/C): biochemical pActivity 5.55
- KDM4E (lysine demethylase 4E): biochemical pActivity 6.0
